# PMC10897204__F6

Organism: Homo sapiens
Source: Harmonizome dataset PFOCR Pathway Figure Associations 2024
Set type: pathway
Association: protein-pathway associations extracted from figures in published literature
Measurement: association by literature curation

Newly identified APA-linked cancer susceptibility genes are enriched in metabolic reprogramming and apoptosis-related pathways (Pathway Figure Optical Character Recognition, )

Genes (73):
- FBLN2 (fibulin 2)
- PHF5A (PHD finger protein 5A)
- STXBP4 (syntaxin binding protein 4)
- CHEK2 (checkpoint kinase 2)
- YIPF4 (Yip1 domain family member 4)
- NOTCH1 (notch receptor 1)
- FGF10 (fibroblast growth factor 10)
- RAF1 (Raf-1 proto-oncogene, serine/threonine kinase)
- POLR2J (RNA polymerase II subunit J)
- PIK3R1 (phosphoinositide-3-kinase regulatory subunit 1)
- FAS (Fas cell surface death receptor)
- SRC (SRC proto-oncogene, non-receptor tyrosine kinase)
- TMEM138 (transmembrane protein 138)
- SLC25A37 (solute carrier family 25 member 37)
- BBS2 (Bardet-Biedl syndrome 2)
- CALHM6 (calcium homeostasis modulator family member 6)
- HMGN3 (high mobility group nucleosomal binding domain 3)
- MXRA7 (matrix remodeling associated 7)
- DMXL2 (Dmx like 2)
- SPATA33 (spermatogenesis associated 33)
- BPTF (bromodomain PHD finger transcription factor)
- RASA4 (RAS p21 protein activator 4)
- PIK3CA (phosphatidylinositol-4,5-bisphosphate 3-kinase catalytic subunit alpha)
- CMC2 (C-X9-C motif containing 2)
- CASP10 (caspase 10)
- KRAS (KRas proto-oncogene, GTPase)
- ZNF276 (zinc finger protein 276)
- CBX8 (chromobox 8)
- BRCA2 (BRCA2 DNA repair associated)
- SMG9 (SMG9 nonsense mediated mRNA decay factor)
- POLR3C (RNA polymerase III subunit C)
- TKT (transketolase)
- SCAP (SREBF chaperone)
- SPG7 (SPG7 matrix AAA peptidase subunit, paraplegin)
- BAK1 (BCL2 antagonist/killer 1)
- ARMC10 (armadillo repeat containing 10)
- STRADA (STE20 related adaptor alpha)
- GGCX (gamma-glutamyl carboxylase)
- STRADB (STE20 related adaptor beta)
- SLC17A9 (solute carrier family 17 member 9)
- ARL14EP (ARF like GTPase 14 effector protein)
- MMAB (metabolism of cobalamin associated B)
- BRCA1 (BRCA1 DNA repair associated)
- SNX17 (sorting nexin 17)
- CFLAR (CASP8 and FADD like apoptosis regulator)
- NCF1 (neutrophil cytosolic factor 1)
- RUNDC1 (RUN domain containing 1)
- CHMP4A (charged multivesicular body protein 4A)
- PLEKHO1 (pleckstrin homology domain containing O1)
- SGSM3 (small G protein signaling modulator 3)
- KANSL1L (KAT8 regulatory NSL complex subunit 1 like)
- NFIX (nuclear factor I X)
- ATG10 (autophagy related 10)
- MAP2K1 (mitogen-activated protein kinase kinase 1)
- CYBC1 (cytochrome b-245 chaperone 1)
- NDRG1 (N-myc downstream regulated 1)
- SUPT4H1 (SPT4 homolog, DSIF elongation factor subunit)
- NBPF19 (NBPF member 19)
- UTP4 (UTP4 small subunit processome component)
- VPS35 (VPS35 retromer complex component)
- PTEN (phosphatase and tensin homolog)
- TP53 (tumor protein p53)
- PBXIP1 (PBX homeobox interacting protein 1)
- FAM177A1 (family with sequence similarity 177 member A1)
- TERT (telomerase reverse transcriptase)
- PREX1 (phosphatidylinositol-3,4,5-trisphosphate dependent Rac exchange factor 1)
- TLK1 (tousled like kinase 1)
- ZNF346 (zinc finger protein 346)
- GAMT (guanidinoacetate N-methyltransferase)
- RNF181 (ring finger protein 181)
- SRP14 (signal recognition particle 14)
- AKT1 (AKT serine/threonine kinase 1)
- MAU2 (MAU2 sister chromatid cohesion factor)

Study: PMC10897204
Link: https://pfocr.wikipathways.org/figures/PMC10897204__F6.html
